# oxophenylarsine

Organism: Homo sapiens
Source: Harmonizome dataset CTD Gene-Chemical Interactions
Set type: chemical
Association: gene-chemical associations by manual literature curation
Measurement: association by literature curation

An arsine oxide derived from phenylarsine. (Chemical Entities of Biological Interest Ontology, CHEBI_75253)

Genes (60):
- RCAN1 (regulator of calcineurin 1)
- TNF (tumor necrosis factor)
- SLC25A4 (solute carrier family 25 member 4)
- TFRC (transferrin receptor)
- BCAR1 (BCAR1 scaffold protein, Cas family member)
- CNTF (ciliary neurotrophic factor)
- POMC (proopiomelanocortin)
- GH1 (growth hormone 1)
- IL1B (interleukin 1 beta)
- INSR (insulin receptor)
- EGFR (epidermal growth factor receptor)
- IL3 (interleukin 3)
- NTF4 (neurotrophin 4)
- STAR (steroidogenic acute regulatory protein)
- ID3 (inhibitor of DNA binding 3)
- ERBB4 (erb-b2 receptor tyrosine kinase 4)
- MAPT (microtubule associated protein tau)
- EGF (epidermal growth factor)
- IL6 (interleukin 6)
- FYN (FYN proto-oncogene, Src family tyrosine kinase)
- CASP3 (caspase 3)
- MARK1 (microtubule affinity regulating kinase 1)
- MTOR (mechanistic target of rapamycin kinase)
- SLC2A4 (solute carrier family 2 member 4)
- STAT1 (signal transducer and activator of transcription 1)
- UQCRFS1 (ubiquinol-cytochrome c reductase, Rieske iron-sulfur polypeptide 1)
- IGF2 (insulin like growth factor 2)
- INS (insulin)
- TAC1 (tachykinin precursor 1)
- STAT3 (signal transducer and activator of transcription 3)
- KEAP1 (kelch like ECH associated protein 1)
- IGF1 (insulin like growth factor 1)
- NOS3 (nitric oxide synthase 3)
- CREB1 (cAMP responsive element binding protein 1)
- PTGS2 (prostaglandin-endoperoxide synthase 2)
- PARP1 (poly(ADP-ribose) polymerase 1)
- NCS1 (neuronal calcium sensor 1)
- MAPK1 (mitogen-activated protein kinase 1)
- TF (transferrin)
- SRC (SRC proto-oncogene, non-receptor tyrosine kinase)
- GRB2 (growth factor receptor bound protein 2)
- RPS6KB1 (ribosomal protein S6 kinase B1)
- MMP2 (matrix metallopeptidase 2)
- MTF1 (metal regulatory transcription factor 1)
- PXN (paxillin)
- TACR1 (tachykinin receptor 1)
- CD79B (CD79b molecule)
- NFE2L2 (NFE2 like bZIP transcription factor 2)
- AGT (angiotensinogen)
- CD79A (CD79a molecule)
- CACNA1H (calcium voltage-gated channel subunit alpha1 H)
- CCR3 (C-C motif chemokine receptor 3)
- RPTOR (regulatory associated protein of MTOR complex 1)
- IL12B (interleukin 12B)
- TRPV1 (transient receptor potential cation channel subfamily V member 1)
- MAPK3 (mitogen-activated protein kinase 3)
- PTK2 (protein tyrosine kinase 2)
- PLCG1 (phospholipase C gamma 1)
- SLC2A1 (solute carrier family 2 member 1)
- MMP9 (matrix metallopeptidase 9)

Link: http://ctdbase.org/detail.go?type=chem&acc=C029341
